# negative regulation of myotube differentiation

Organism: Canis lupus familiaris
Source: Gene Ontology annotations
Aspect: biological process
Evidence codes: IEA electronic annotation

Any process that decreases the frequency, rate or extent of myotube differentiation. Myotube differentiation is the process in which a relatively unspecialized cell acquires specialized features of a myotube cell. Myotubes are multinucleated cells that are formed when proliferating myoblasts exit the cell cycle, differentiate and fuse.

Genes annotated directly (3):
- BHLHE41 (basic helix-loop-helix family member e41): involved in, IEA
- NOTCH1 (notch receptor 1): involved in, IEA
- TMEM119 (transmembrane protein 119): involved in, IEA

Identifier: GO:0010832
Parent terms: is a regulation of myotube differentiation; is a negative regulation of striated muscle cell differentiation
Regulates: negatively regulates myotube differentiation
